Disease: diverticulitis
Species: Drosophila melanogaster
Database: Alliance of Genome Resources disease annotations
Description: An intestinal disease characterized by the formation and inflammation of diverticula within the bowel wall.
Identifier: DOID:7475
Synonyms: diverticulitides
Parent terms: is a gastroenteritis; is a intestinal disease; is a Intraabdominal Infections
Evidence codes: IEA electronic annotation

Associated genes (1):
- SerT (Serotonin transporter): marker via orthology, IEA based on SLC6A4 (Hsa)
